1,5-isoquinolinediol
Homo sapiens, DSigDB

Evidence: PubChem bioassay activity

Targets (7):
- GFER (growth factor, augmenter of liver regeneration)
- CHRM5 (cholinergic receptor muscarinic 5)
- CHRM1 (cholinergic receptor muscarinic 1)
- EHMT2 (euchromatic histone lysine methyltransferase 2): Potency 25.1189 uM
- TDP1 (tyrosyl-DNA phosphodiesterase 1): Potency 20.5962 uM
- CYP1A2 (cytochrome P450 family 1 subfamily A member 2)
- OPRM1 (opioid receptor mu 1)
